# potassium

Organism: Homo sapiens
Source: Harmonizome dataset GAD Gene-Disease Associations
Set type: disease
Association: gene-disease associations curated from genetic association studies
Measurement: genetic association by data aggregation from genome-wide association and other genetic association studies

Genes (33):
- RFXANK (regulatory factor X associated ankyrin containing protein)
- DNAH9 (dynein axonemal heavy chain 9)
- FRMD4B (FERM domain containing 4B)
- ATP1A4 (ATPase Na+/K+ transporting subunit alpha 4)
- CDH13 (cadherin 13)
- COL23A1 (collagen type XXIII alpha 1 chain)
- PBX3 (PBX homeobox 3)
- MATN2 (matrilin 2)
- GAB1 (GRB2 associated binding protein 1)
- NATD1 (N-acetyltransferase domain containing 1)
- CYLD (CYLD lysine 63 deubiquitinase)
- PRKG2 (protein kinase cGMP-dependent 2)
- MSI2 (musashi RNA binding protein 2)
- FTO (FTO alpha-ketoglutarate dependent dioxygenase)
- SDCBP2 (syndecan binding protein 2)
- PRKD1 (protein kinase D1)
- BRSK2 (BR serine/threonine kinase 2)
- ADAM19 (ADAM metallopeptidase domain 19)
- AKAP13 (A-kinase anchoring protein 13)
- SLC38A3 (solute carrier family 38 member 3)
- IMPA2 (inositol monophosphatase 2)
- CDIN1 (CDAN1 interacting nuclease 1)
- LNX1 (ligand of numb-protein X 1)
- GALNT18 (polypeptide N-acetylgalactosaminyltransferase 18)
- GAPVD1 (GTPase activating protein and VPS9 domains 1)
- BORCS8-MEF2B (BORCS8-MEF2B readthrough)
- SGSH (N-sulfoglucosamine sulfohydrolase)
- EML5 (EMAP like 5)
- FIP1L1 (factor interacting with PAPOLA and CPSF1)
- SLC26A11 (solute carrier family 26 member 11)
- ZBTB16 (zinc finger and BTB domain containing 16)
- SPACA3 (sperm acrosome associated 3)
- THSD7A (thrombospondin type 1 domain containing 7A)
